Organism: Homo sapiens
Source: Enrichr library Rare Diseases GeneRIF Gene Lists
Set type: genes associated with a disease
Resource: https://www.ncbi.nlm.nih.gov/gene/about-generif

Genes (12):
TBX5, LMX1B, MAFB, EYA1, ITGA6, ITGB4, LRP4, TP63, TNFSF11, WNT5A, FOXF1, TBX3

Gene set: Renal dysplasia limb defects
